Disease: rectum cancer
Species: Danio rerio
Database: Alliance of Genome Resources disease annotations
Description: A colorectal cancer that is located in the rectum.
Identifier: DOID:1993
Synonyms: cancer of rectum; carcinoma of rectum; carcinoma of the rectum; malignant neoplasm of rectum; malignant rectal tumor; malignant rectum tumor
Parent terms: is a colorectal cancer
Child terms with annotated genes: Rectum Carcinoma (10)
Evidence codes: IEA electronic annotation

Associated genes (14):
- ccng2 (cyclin G2): marker via orthology, IEA based on CCNG2 (Hsa)
- chd4a (chromodomain helicase DNA binding protein 4a): implicated via orthology, IEA based on CHD4 (Hsa)
- chd4b (chromodomain helicase DNA binding protein 4b): implicated via orthology, IEA based on CHD4 (Hsa)
- cxcr4a (C-X-C motif chemokine receptor 4a): marker via orthology, IEA based on CXCR4 (Hsa)
- cxcr4b (C-X-C motif chemokine receptor 4b): marker via orthology, IEA based on CXCR4 (Hsa)
- cyp24a1 (cytochrome P450 family 24 subfamily A member 1): implicated via orthology, IEA based on CYP24A1 (Hsa)
- gpx3 (glutathione peroxidase 3): implicated via orthology, IEA based on GPX3 (Hsa)
- il6 (interleukin 6 (interferon, beta 2)): implicated via orthology, IEA based on IL6 (Hsa)
- map3k1 (mitogen-activated protein kinase kinase kinase 1, E3 ubiquitin protein ligase): implicated via orthology, IEA based on MAP3K1 (Hsa)
- mapk14a (mitogen-activated protein kinase 14a): implicated via orthology, IEA based on MAPK14 (Hsa)
- mapk14b (mitogen-activated protein kinase 14b): implicated via orthology, IEA based on MAPK14 (Hsa)
- mre11a (MRE11 homolog A, double strand break repair nuclease): implicated via orthology, IEA based on MRE11 (Hsa)
- nbn (nibrin): implicated via orthology, IEA based on NBN (Hsa)
- xrcc5 (X-ray repair complementing 5): implicated via orthology, IEA based on XRCC5 (Hsa)

Further genes annotated to more specific terms (10):
eef2a.1, eef2a.2, eef2b, eef2l2, kdm6a, kdm6al, slc7a5, stat3, stat4, stat6
